PMC3470785-NIHMS377161-supplement-3.pdf-523-HOXB4 HOXB4
Homo sapiens, Enrichr library Rummagene transcription factors

Study: PMC3470785
Set type: gene sets mined from supplementary tables of open-access papers
Resource: https://rummagene.com/

Genes (39):
- BCAN (brevican)
- CHN2 (chimerin 2)
- CRIPT (CXXC repeat containing interactor of PDZ3 domain)
- CSPG4 (chondroitin sulfate proteoglycan 4)
- CTSE (cathepsin E)
- DAG1 (dystroglycan 1)
- DNALI1 (dynein axonemal light intermediate chain 1)
- ELK4 (ETS transcription factor ELK4)
- EMC7 (ER membrane protein complex subunit 7)
- EMP2 (epithelial membrane protein 2)
- HAPLN4 (hyaluronan and proteoglycan link protein 4)
- HIPK4 (homeodomain interacting protein kinase 4)
- HOXC4 (homeobox C4)
- ICAM4 (intercellular adhesion molecule 4 (Landsteiner-Wiener blood group))
- IL11RA (interleukin 11 receptor subunit alpha)
- ITLN1 (intelectin 1)
- ITLN2 (intelectin 2)
- KLRD1 (killer cell lectin like receptor D1)
- MLEC (malectin)
- NAALAD2 (N-acetylated alpha-linked acidic dipeptidase 2)
- NEK6 (NIMA related kinase 6)
- NKX3-1 (NK3 homeobox 1)
- NOVA2 (NOVA alternative splicing regulator 2)
- PPME1 (protein phosphatase methylesterase 1)
- PROP1 (PROP paired-like homeobox 1)
- PSMD3 (proteasome 26S subunit, non-ATPase 3)
- PTEN (phosphatase and tensin homolog)
- PTK6 (protein tyrosine kinase 6)
- RAD51 (RAD51 recombinase)
- RUNDC3A (RUN domain containing 3A)
- SLC5A10 (solute carrier family 5 member 10)
- SS18L2 (SS18 like 2)
- SYAP1 (synapse associated protein 1)
- TEX101 (testis expressed 101)
- TMEM14B (transmembrane protein 14B)
- TMEM14C (transmembrane protein 14C)
- TMEM14DP (transmembrane protein 14D, pseudogene)
- TMEM14EP (transmembrane protein 14E, pseudogene)
- VGLL1 (vestigial like family member 1)
